Organism: Drosophila melanogaster
Source: Gene Ontology annotations
Aspect: molecular function
Evidence codes: IBA biological aspect of ancestor; IDA direct assay; IEA electronic annotation; IMP mutant phenotype; IPI physical interaction; ISS sequence or structural similarity; TAS traceable author statement

Genes annotated directly (11):
- Dab (Disabled): enables, TAS PMID:36071487
- cos (costa): enables, IDA (part of negative regulation of smoothened signaling pathway) PMID:15691767
- wek (weckle): enables, IDA (has input Tl; has input Myd88; part of Toll signaling pathway; part of dorsal/ventral axis specification) PMID:16782008
- dsh (dishevelled): enables, IEA
- Sarm (Sterile alpha and Armadillo motif): enables, IEA
- Spec2 (Spec2): enables, ISS PMID:10816584
- Lnk (Lnk): enables, IEA
- ckn (caskin): enables, IPI with Lar, dock PMID:21430143; IBA
- CG15529 (uncharacterized protein): enables, ISS
- Myd88 (Myd88): enables, IMP (part of Toll signaling pathway; has input tub; has input Tl) PMID:22464168
- Tab2 (TAK1-associated binding protein 2): enables, IDA (has input Traf6; has input Tak1; part of tumor necrosis factor-mediated signaling pathway) PMID:16079232

Genes annotated directly: enables, IBA (10):
- Abi (Abelson interacting protein)
- CG4230 (uncharacterized protein)
- Crk (Crk oncogene)
- Dok (Downstream of kinase)
- dos (daughter of sevenless)
- Socs16D
- Socs44A
- Traf4 (TNF-receptor-associated factor 4)
- Traf6 (TNF-receptor-associated factor 6)
- Wdr59 (WD repeat domain 59)

Further genes annotated to more specific terms (16):
Aplip1 CG13398 CG44085 chico cnk csw drk Gbeta13F Gbeta5 Gbeta76C hep inaD ksr Prosap stumps syd

GO term: signaling adaptor activity
The binding activity of a molecule that brings together two or more molecules in a signaling pathway, permitting those molecules to function in a coordinated way. Adaptor molecules themselves do not have catalytic activity.
Identifier: GO:0035591
Synonyms: signaling protein recruiting activity; signalling adaptor activity
Parent terms: is a protein-macromolecule adaptor activity
Child terms with annotated genes: MAP kinase scaffold activity (6); signaling receptor complex adaptor activity (13)
